Organism: Mus musculus
Source: miEAA, NPInter mature

microRNAs (3):
mmu-miR-1962, mmu-miR-485-5p, mmu-miR-5624-3p

microRNA set: NONMMUG027540
